microRNA set: GO0030955 potassium ion binding
Species: Homo sapiens
Database: miEAA, miRWalk GO mature

microRNAs (38):
hsa-miR-1260b hsa-miR-335-5p hsa-miR-3187-3p hsa-miR-326 hsa-miR-133b hsa-miR-133a-3p hsa-miR-330-3p hsa-miR-769-5p hsa-miR-30c-5p hsa-miR-328-3p hsa-miR-24-3p hsa-miR-221-3p hsa-miR-744-5p hsa-miR-1301-3p hsa-miR-30a-5p hsa-miR-365a-3p hsa-miR-484 hsa-miR-935 hsa-miR-122-5p hsa-miR-1-3p hsa-miR-23a-3p hsa-miR-18a-3p hsa-miR-92a-3p hsa-miR-193b-3p hsa-miR-423-5p
hsa-miR-766-3p hsa-miR-29b-3p hsa-miR-22-3p hsa-miR-125b-5p hsa-miR-140-5p hsa-miR-320a-3p hsa-miR-877-3p hsa-miR-296-3p hsa-miR-16-5p hsa-miR-423-3p hsa-miR-222-3p hsa-miR-324-3p hsa-miR-760
